Disease: Sifrim-Hitz-Weiss syndrome
Species: Caenorhabditis elegans
Database: Alliance of Genome Resources disease annotations
Description: An autosomal dominant intellectual developmental disorder that is characterized by developmental delay, speech delay, usually mild-to-moderate intellectual disability, and variable congenital anomalies in other systems and that has material basis in heterozygous mutation in the CHD4 gene on chromosome 12p13.31.
Identifier: DOID:0070529
Synonyms: CHD4 neurodevelopmental disorder; CHD4-related neurodevelopmental disorder; CHD4-related neurodevelopmental syndrome; SIFRIM-HITZ-WEISS MULTIPLE CONGENITAL ANOMALIES-MENTAL RETARDATION SYNDROME; SIHIWES
Parent terms: is a autosomal dominant intellectual developmental disorder; is a syndrome; is a Multiple Abnormalities
Evidence codes: IEA electronic annotation

Associated genes (2):
- chd-3 (Chromodomain-helicase-DNA-binding protein 3 homolog): implicated via orthology, IEA based on CHD4 (Hsa)
- let-418 (Protein let-418): implicated via orthology, IEA based on CHD4 (Hsa)
